GO term: glycine cleavage complex
Species: Candida tropicalis MYA-3404
Database: Gene Ontology annotations
Description: A protein complex that catalyzes the reversible oxidation of glycine. In E. coli, it has four components: dihydrolipoamide dehydrogenase, glycine dehydrogenase (decarboxylating), lipoyl-GcvH-protein and aminomethyltransferase, also known as L, P, H, and T.
Identifier: GO:0005960
Synonyms: glycine cleavage system; glycine decarboxylase complex; glycine dehydrogenase (decarboxylating) complex; glycine synthase complex
Parent terms: is a oxidoreductase complex; is a transferase complex
Aspect: cellular component
Evidence codes: IEA electronic annotation

Genes annotated directly (1):
- GCV3 (glycine decarboxylase subunit H): part of, IEA
